Transcription factor: ZBTB7B (zinc finger and BTB domain containing 7B)
Species: Homo sapiens
Database: ChEA3 tissue library, breast
Content: genes co-expressed with the factor in samples of this tissue

Co-expressed genes (300):
CAMSAP3, PIGQ, RUSF1, CEP170B, PLEKHH3, PLXNB2, TNRC18, WDR24, NUMA1, NHSL3, ZNF213, SIX5, INTS1, METTL25B, CNKSR1, DDR1, ADAM15, TP53I11, FAAH, EPS8L1, PLXNB1, LZTS2, CACFD1, POLRMT, CNOT12,
ZNF865, RGL2, LTBP3, GAA, AMDHD2, WBP1, WDR6, SCAP, PAK4, IGSF8, TMEM259, RHOT2, DGKQ, TSC2, CRIP2, RNF31, SBNO2, RHBDF1, REPIN1, FASTK, CTBP1, ANAPC2, ZNF316, PRR12, MED25,
SCAF1, LZTR1, CIC, ADGRL1, PFKL, NFIC, AGRN, FZR1, TJP3, FHIP2B, PICK1, ZNF710, PIP5K1C, RAB40C, MUC1, TNK2, PKD1P1, PWWP2B, KDM4B, TELO2, MAP3K11, CLCN7, AP1G2, ADCY6, ZC3H3,
ELMO3, PRSS8, PTPRF, IRX3, PKD1, LRP3, JUP, ZNF205, APBB3, D2HGDH, ZNF862, IRF2BP1, MAU2, CASZ1, PACS2, PRSS22, WDTC1, SLC38A10, TBC1D9B, ARVCF, NECTIN4, PPP1R37, USP21, SGSM3, BRF1,
ASAP3, IGSF9, SCRN2, FBXL19, CISH, NEURL4, SSH3, STAT6, PLEKHA6, NISCH, MBD6, SCAMP4, TMEM129, NPDC1, PKD1P6, BTBD2, DNAJB2, ATP13A2, SLC12A7, ZER1, KMT2B, ZNF467, CPLX1, ARHGEF10L, ATN1,
GRAMD1A, CAMTA2, PYGO2, IDUA, ROGDI, TLE5, RP11-1212A22.1, DGCR2, MAFK, SNAPC4, CELSR1, TRMT2A, SLC25A29, SPPL2B, CDC42BPG, DMPK, SGSM2, FAM234A, SREBF1, FBXW4, SLC26A1, BCAM, ARHGEF17, CAPN10, CERS4,
INTS3, FIZ1, SGSH, EML3, SYVN1, CABIN1, OBSL1, USP19, ZNF646, SYMPK, ENGASE, MIDN, ZNF768, FBRS, FBXW5, PCDH1, IFT140, SHARPIN, GRK2, MAP3K6, PPP1R16A, FBXO46, RFNG, GORASP1, FAAP100,
EFS, PTPN23, INPPL1, RNPEPL1, HDAC7, LAMB2, MIB2, SLC49A3, ARRDC1, ARHGAP27, TAF1C, AKAP17A, THNSL2, RP11-958N24.1, PTOV1, MZF1, TBC1D10B, WFS1, GPAA1, CRACR2B, BBS1, MGRN1, LAMA5, RABEP2, CUL7,
SNRNP70, SHC2, FRMD8, ABHD17A, TUBGCP6, SH3GLB2, RORC, DUSP8, REEP6, ZNF692, TMEM175, CLK2, CAPN15, CTDSP1, TEAD3, LMF1, ADAMTS13, PHRF1, NBEAL2, ARHGEF16, DPP7, EPS8L2, RHPN1, MAPK8IP3, PILRB,
NCOR2, SPINT1, PCED1A, PGAP6, ZNF444, B4GALNT4, PIM3, KDF1, MXD4, GAK, TLE2, FKBP8, DVL3, PRR36, ATF6B, TUT1, LRCH4, MOGS, PROM2, DGKZ, AC005077.14, B4GALT3, IL17RC, NCKAP5L, PCNX3,
ZFYVE27, AC138969.4, PPP1R12C, HDAC5, TMC4, TRPM4, FCSK, USP20, RING1, ARHGAP33, NOXA1, DTX3, ATP13A1, ACVR1B, TAB1, NECTIN2, WASH2P, SIDT2, TECPR1, ACAP3, STRN4, MED16, FASN, ZNF282, CDAN1,
PLEKHG3, RBCK1, ARHGAP1, WDR81, SEMA3F, TESK1, TMCO4, MTA1, ZMIZ2, GHDC, PLD2, IRX5, TOM1L2, C4B, TBKBP1, GRAMD4, TYK2, MLLT6, NFATC4, TRAPPC14, P4HTM, CHKB-CPT1B, LMF2, TNFRSF14, DENND4B
